# STAR

Organism: Homo sapiens
Source: miEAA, miRTarBase mature

microRNAs (22):
- hsa-miR-4252
- hsa-miR-6807-5p
- hsa-miR-143-3p
- hsa-miR-3130-3p
- hsa-miR-129-5p
- hsa-miR-550b-3p
- hsa-miR-200b-5p
- hsa-miR-153-3p
- hsa-miR-6088
- hsa-miR-4534
- hsa-miR-3190-3p
- hsa-miR-4438
- hsa-miR-8055
- hsa-miR-4770
- hsa-miR-8082
- hsa-miR-6504-3p
- hsa-miR-4708-5p
- hsa-miR-7151-3p
- hsa-miR-200a-5p
- hsa-miR-500b-3p
- hsa-miR-7114-5p
- hsa-miR-6833-5p
